acetylgalactosaminyl-O-glycosyl-glycoprotein beta-1,6-N-acetylglucosaminyltransferase activity
Homo sapiens, Gene Ontology annotations

Catalysis of the reaction: N-acetyl-beta-D-glucosaminyl-1,3-N-acetyl-D-galactosaminyl-R + UDP-N-acetyl-D-glucosamine = N-acetyl-beta-D-glucosaminyl-1,6-(N-acetyl-beta-D-glucosaminyl-1,3)-N-acetyl-D-galactosaminyl-R + UDP.

Identifier: GO:0047225
Parent terms: is a acetylglucosaminyltransferase activity; is a catalytic activity, acting on a glycoprotein
Aspect: molecular function
Evidence codes: IEA electronic annotation

Genes annotated directly (1):
- GCNT3 (glucosaminyl (N-acetyl) transferase 3, mucin type): enables, IEA
